calcium ion sequestering activity
Drosophila melanogaster, Gene Ontology annotations

Binding to a calcium ion to prevent it from interacting with other partners or to inhibit its localization to the area of the cell or complex where it is active.

Identifier: GO:0140314
Parent terms: is a metal ion sequestering activity
Aspect: molecular function
Evidence codes: IDA direct assay

Genes annotated directly (1):
- Cpn (Calphotin): enables, IDA PMID:23077055; IDA PMID:8094559; IDA PMID:8434015
